# gap junction plaque morphology abnormal

Organism: Caenorhabditis elegans
Source: WormBase phenotype annotations

One or more cells exhibit variations in the morphology of one or more gap junction plaques, sets of associated gap junctions, compared to controls.

Genes whose perturbation gives this phenotype (3):
- wve-1 (WH2 domain-containing protein;Wiskott-Aldrich syndrome protein family member): (RNAi) WBPaper00060680
- nlr-1 (Neurexin like receptor 1): (RNAi) WBPaper00060680
- gex-3 (Membrane-associated protein gex-3): (RNAi) WBPaper00060680

Further genes annotated to more specific terms (2):
- unc-33 (Amidohydrolase-related domain-containing protein;Protein unc-33)
- unc-44 (AO66 ankyrin;Ankyrin-2;Trans-sialidase;UNC-44;ZU5 domain-containing protein)

Identifier: WBPhenotype:0002520
Parent terms: is a intercellular junction variant
Child terms with annotated genes: gap junction plaque number increased (2)
